Abnormal Airway Responsiveness MP:0002334
Mus musculus, Enrichr library MGI Mammalian Phenotype Level 4 2024

Set type: genes associated with a phenotype
Resource: http://www.informatics.jax.org/

Genes (10):
Cxcr2, Tnfrsf1a, Ccr3, Tlr2, Ptger2, Tslp, Tlr4, Stat6, Myd88, Fas
